# ZNF37A (zinc finger protein 37A)

Organism: Homo sapiens
Source: ChEA3 tissue library, other lower GI
Content: genes co-expressed with the factor in samples of this tissue

Co-expressed genes (300):
DELEC1, TECRL, ASB4, RP11-749H20.3, TRAPPC3L, GGNBP1, AC000367.1, KCNV1, ZNF254, DDHD1, TEX35, CCDC169, PUS7L, TPRXL, LECT2, MTAP, PRDM5, ZPBP2, CAPS2, HTRA4, ZNF280D, CLN5, TMC2, PIAS2, CPN2,
CYP46A1, CFAP69, ZNF638, GCSAML, UGGT2, DYNAP, ZNF37BP, ATM, AC002400.1, RP11-484L7.2, ICE2, PCM1, WFDC11, IQCF3, HACE1, SRD5A1, LHFPL5, RP11-453N18.1, KANSL1L, KIAA0825, ANGEL2, TPH2, PIK3C3, CPLANE1, MON2,
ZNF493, PGBD2, B4GALNT2, ATRX, TAS2R64P, ZNF736, BRWD1, RANBP2, PHC3, ATR, STK3, RPS4XP5, CYB5R4, USP37, ZFYVE16, OR11A1, ZNF480, AL596220.1, FNTA, CLOCK, ALG10B, FCRL5, PFN1P2, ZNF441, ZMYM2,
N4BP2L2, NUDT13, PTPN4, SCAF11, PCNX4, ZDHHC15, TOGARAM1, EFCAB13, CFL1P1, TRIM33, RUFY3, ZNF780A, USP45, ZBTB37, CDH12P2, ZNF621, SMG1, SHPRH, RSPRY1, PHF20L1, TET2, RC3H1, SPATA6L, ZNF333, SHOC1,
ATAD2B, ZNF451, PHIP, RAD51B, FZD3, ZNF519, PLEKHA5, HOOK3, RP1-224A6.8, ZNF782, POTEC, BNIP3P40, RNF152, NAA25, RP11-536C10.3, NXNL2, ZNF670-ZNF695, TRPS1, DYNC2H1, FBXO15, RUFY2, RIF1, BNIP3P10, TRIP11, ZNF678,
TAS2R30, KLHL7, RICTOR, AP002962.1, SPATA31G1, PPIP5K2, TIGD1, ZSCAN30, ZNF292, RGR, ZNF81, FAM185BP, RP11-631M21.7, AP000866.1, ZBTB20, SERPINA10, RP11-157K17.5, CTTNBP2, DGKH, AKAP11, FBXL4, CHD1, MLH3, ZNF780B, IGFL4,
ADAM32, B3GAT1, MRPL42, SMC6, MKLN1, USP34, ZNF484, ZNF207, GADL1, NFAT5, MATR3, EFHC1, XRCC2, AL138479.3, ZNF709, FANCM, CH17-64J14.4, LINC02898, CEP43, AL023806.1, AKR1B15, MMS22L, MGA, ZNF680, INTU,
HERC4, DIS3, CHML, MAP3K1, S100PBP, AC073052.1, RNF138P1, TAS2R15P, WHAMMP2, NCBP1, PTEN, GPR137C, ZNF43, ATXN1, HECTD1, KRABD5, RP11-75A9.3, MED13, TMEM106B, APLF, ZNF510, RESF1, AC008072.1, CEP85L, SMAD2,
THADA, TAS2R14, MICU3, KATNAL1, CRYZP1, FGF13, RP11-568G11.4, ZNF594, NKTR, CTD-2554C21.2, FER, RP11-437B10.1, ARIH1, ZNF93, RALGAPA1, TCF12, PDE6C, RAB11FIP1P1, VNN3P, UBR3, XPO4, UNC80, RBM12B, MCM9, SENP6,
RAD51AP1P1, ZNF107, ATF7IP, KRR1P1, VPS13C, POU5F2, PSME4, ZNF841, NF1, RC3H2, ACSM6, SFT2D2, CEP95, ZNF737, NPAP1, ZNF17, DHX36, RP1-290F12.3, LRP6, RP11-317B17.4, MRE11, RP3-415N12.1, RP1-315G1.1, LCLAT1, ZNF286A,
ABI2, AC092881.1, TSEN15P2, ZNF75D, TASOR, NSD3, LTN1, AEBP2, PDS5B, ZYG11B, TUT4, RP11-203I2.2, MDM4, TRDMT1, MYO9A, CBR4, AFF4, ALG13, PTAR1, ERCC6L2, ZNF141, PTPN20, RP11-477E3.2, RNF138, DZIP3,
KATNBL1, SLFN12L, TAS2R31, IPO11, WDR41, G2E3, SPATA6, UBE3A, ZC3H11D, ZBED6, WDR35, NOPCHAP1, UBR1, RP11-29O13.1, NHLRC2, SUPT20H, PRTG, PCDHB12, BEND6, MAP4K3, ZBTB44, PRKD3, ZNF248, EVI5, TENT2
